response to cocaine
Homo sapiens, Gene Ontology annotations

Any process that results in a change in state or activity of a cell or an organism (in terms of movement, secretion, enzyme production, gene expression, etc.) as a result of a cocaine stimulus. Cocaine is a crystalline alkaloid obtained from the leaves of the coca plant.

Identifier: GO:0042220
Parent terms: is a response to alkaloid; is a response to oxygen-containing compound
Child terms with annotated genes: behavioral response to cocaine (11); cellular response to cocaine (7)
Aspect: biological process
Evidence codes: IEA electronic annotation; IEP expression pattern; ISS sequence or structural similarity

Genes annotated directly (3):
- CHRNB2 (cholinergic receptor nicotinic beta 2 subunit): involved in, ISS
- DRD2 (dopamine receptor D2): involved in, ISS
- DRD3 (dopamine receptor D3): involved in, IEP PMID:10415668

Genes annotated directly: involved in, IEA (27):
ABAT CACNG4 CREB1 DNMT3A EFTUD2 EN1 FADD FOSB FYN GRIA1 GRM2 HDAC5 HSP90AA1 HTR2A MBD1 MDM2 MYRF OPRK1 OXT PITX3 PNOC RGS4 SMAD3 SMPD1 SNCA
ST8SIA2 TACR3

Further genes annotated to more specific terms (11):
- SLC1A2 (solute carrier family 1 member 2)
- CCNA2 (cyclin A2)
- ACOD1 (aconitate decarboxylase 1)
- CARTPT (CART prepropeptide)
- CRHBP (corticotropin releasing hormone binding protein)
- SLC1A3 (solute carrier family 1 member 3)
- DRD4 (dopamine receptor D4)
- SLC6A4 (solute carrier family 6 member 4)
- SLC1A1 (solute carrier family 1 member 1)
- MAPRE3 (microtubule associated protein RP/EB family member 3)
- TGM2 (transglutaminase 2)
